Compound: VITAMIN K1
Species: Homo sapiens
Database: DSigDB
Evidence: PubChem bioassay activity

Targets (1):
- AHR (aryl hydrocarbon receptor): AhR Potency (uM) 12.8312 uM; Potency 26.6032 uM
